Organism: Homo sapiens
Source: TFLink, small-scale evidence

Targets (5):
- AGR2 (anterior gradient 2, protein disulphide isomerase family member): inferred by curator [TRRUST]; PMID 20048076, 29087512
- AR (androgen receptor): inferred by curator [TRRUST]; PMID 29087512, 20159994
- E2F1 (E2F transcription factor 1): inferred by curator [TRRUST]; PMID 17786317, 29087512, 16254079
- KLK3 (kallikrein related peptidase 3): inferred by curator [TRRUST]; PMID 29087512, 16254079
- KLKB1 (kallikrein B1): inferred by curator [TRRUST]; PMID 29087512, 16254079

Transcription factor: PA2G4 (proliferation-associated 2G4)
